# PMC4730267 F2

Organism: Homo sapiens
Source: Enrichr library PFOCR Pathways 2023
Set type: genes read from a pathway figure of a published paper
Resource: https://pfocr.wikipathways.org/

Genes (10):
- APC2 (APC regulator of Wnt signaling pathway 2)
- CPT2 (carnitine palmitoyltransferase 2)
- FABP3 (fatty acid binding protein 3)
- ILK (integrin linked kinase)
- LPL (lipoprotein lipase)
- MMP1 (matrix metallopeptidase 1)
- MMP1A
- PLTP (phospholipid transfer protein)
- PPARA (peroxisome proliferator activated receptor alpha)
- UCP1 (uncoupling protein 1)

Study: PMC4730267
